microRNA set: Odontogenic tumors
Species: Homo sapiens
Database: miEAA, MNDR precursor

microRNAs (415):
hsa-mir-449a, hsa-mir-489, hsa-mir-527, hsa-mir-1275, hsa-mir-499b, hsa-mir-663b, hsa-mir-628, hsa-mir-1247, hsa-mir-31, hsa-mir-422a, hsa-mir-18b, hsa-mir-582, hsa-mir-30e, hsa-mir-544a, hsa-mir-20b, hsa-mir-224, hsa-mir-596, hsa-mir-3196, hsa-mir-376c, hsa-mir-342, hsa-mir-504, hsa-mir-2355, hsa-mir-134, hsa-mir-520g, hsa-mir-208b,
hsa-mir-610, hsa-mir-15b, hsa-mir-766, hsa-mir-188, hsa-mir-197, hsa-mir-182, hsa-mir-629, hsa-mir-320a, hsa-mir-659, hsa-mir-584, hsa-mir-1231, hsa-mir-26b, hsa-mir-204, hsa-mir-361, hsa-mir-302c, hsa-mir-548b, hsa-mir-663a, hsa-mir-136, hsa-mir-1293, hsa-mir-191, hsa-mir-519e, hsa-mir-648, hsa-mir-1229, hsa-mir-198, hsa-mir-935,
hsa-mir-140, hsa-mir-577, hsa-mir-184, hsa-mir-654, hsa-mir-200b, hsa-mir-300, hsa-mir-938, hsa-mir-520f, hsa-mir-455, hsa-mir-593, hsa-mir-603, hsa-mir-1301, hsa-mir-1227, hsa-mir-505, hsa-mir-106a, hsa-mir-510, hsa-mir-590, hsa-mir-10b, hsa-mir-1286, hsa-mir-181d, hsa-mir-378h, hsa-mir-1323, hsa-mir-2861, hsa-mir-520a, hsa-mir-28,
hsa-let-7b, hsa-mir-190a, hsa-mir-642b, hsa-mir-320e, hsa-mir-484, hsa-mir-376b, hsa-mir-625, hsa-mir-324, hsa-mir-493, hsa-mir-942, hsa-mir-652, hsa-mir-3151, hsa-mir-195, hsa-mir-526b, hsa-mir-132, hsa-mir-216a, hsa-mir-375, hsa-mir-96, hsa-mir-614, hsa-mir-384, hsa-mir-432, hsa-mir-2110, hsa-mir-711, hsa-mir-1202, hsa-mir-139,
hsa-mir-340, hsa-mir-518c, hsa-mir-632, hsa-mir-365b, hsa-mir-1249, hsa-mir-221, hsa-mir-874, hsa-mir-299, hsa-mir-885, hsa-mir-190b, hsa-mir-650, hsa-mir-30d, hsa-mir-1181, hsa-mir-326, hsa-mir-381, hsa-mir-454, hsa-mir-591, hsa-mir-520e, hsa-mir-520c, hsa-mir-661, hsa-mir-574, hsa-mir-202, hsa-mir-3163, hsa-mir-146a, hsa-mir-494,
hsa-mir-569, hsa-mir-542, hsa-mir-34c, hsa-mir-297, hsa-mir-513b, hsa-mir-611, hsa-mir-146b, hsa-mir-599, hsa-mir-1915, hsa-mir-362, hsa-mir-1256, hsa-mir-545, hsa-mir-1236, hsa-mir-630, hsa-mir-621, hsa-mir-498, hsa-mir-491, hsa-mir-323a, hsa-mir-1296, hsa-mir-744, hsa-mir-1322, hsa-mir-135b, hsa-mir-4306, hsa-mir-570, hsa-mir-638,
hsa-mir-575, hsa-mir-383, hsa-mir-499a, hsa-mir-1180, hsa-mir-337, hsa-mir-1287, hsa-mir-767, hsa-mir-382, hsa-mir-523, hsa-mir-374a, hsa-mir-1246, hsa-mir-3186, hsa-mir-372, hsa-mir-33a, hsa-mir-328, hsa-mir-302a, hsa-mir-378e, hsa-mir-378i, hsa-mir-425, hsa-mir-183, hsa-mir-369, hsa-mir-130a, hsa-mir-423, hsa-mir-302b, hsa-mir-1183,
hsa-mir-520b, hsa-mir-148a, hsa-mir-506, hsa-mir-513c, hsa-mir-760, hsa-mir-1224, hsa-mir-296, hsa-mir-411, hsa-mir-429, hsa-mir-615, hsa-mir-302f, hsa-mir-633, hsa-mir-1266, hsa-mir-378g, hsa-mir-518f, hsa-mir-99a, hsa-mir-1207, hsa-mir-619, hsa-mir-18a, hsa-mir-658, hsa-mir-133b, hsa-mir-107, hsa-mir-636, hsa-mir-126, hsa-mir-524,
hsa-mir-106b, hsa-mir-520h, hsa-mir-196b, hsa-mir-502, hsa-mir-544b, hsa-mir-519d, hsa-mir-668, hsa-mir-145, hsa-mir-718, hsa-mir-142, hsa-mir-616, hsa-mir-15a, hsa-mir-451b, hsa-mir-1471, hsa-mir-492, hsa-mir-518e, hsa-mir-16-2, hsa-mir-557, hsa-mir-485, hsa-let-7d, hsa-mir-346, hsa-mir-1290, hsa-mir-92b, hsa-mir-17, hsa-mir-25,
hsa-mir-539, hsa-mir-612, hsa-mir-487b, hsa-mir-409, hsa-mir-200a, hsa-mir-301b, hsa-mir-127, hsa-mir-3940, hsa-mir-210, hsa-mir-500b, hsa-mir-199b, hsa-mir-765, hsa-mir-592, hsa-mir-298, hsa-mir-635, hsa-mir-622, hsa-mir-660, hsa-mir-1271, hsa-mir-647, hsa-mir-193a, hsa-mir-501, hsa-let-7c, hsa-mir-323b, hsa-mir-208a, hsa-mir-98,
hsa-mir-600, hsa-mir-497, hsa-mir-155, hsa-mir-371a, hsa-mir-1245a, hsa-mir-1260a, hsa-mir-330, hsa-mir-215, hsa-mir-10a, hsa-mir-1909, hsa-mir-147b, hsa-mir-583, hsa-mir-214, hsa-mir-27a, hsa-mir-708, hsa-mir-19a, hsa-mir-522, hsa-mir-200c, hsa-mir-508, hsa-mir-571, hsa-mir-378a, hsa-mir-302d, hsa-mir-377, hsa-mir-1469, hsa-mir-511,
hsa-mir-27b, hsa-mir-572, hsa-mir-143, hsa-mir-100, hsa-mir-424, hsa-mir-181c, hsa-mir-617, hsa-mir-147a, hsa-mir-34a, hsa-mir-758, hsa-mir-325, hsa-mir-495, hsa-mir-99b, hsa-mir-378b, hsa-mir-551a, hsa-mir-211, hsa-mir-922, hsa-mir-379, hsa-mir-205, hsa-mir-33b, hsa-mir-519c, hsa-mir-589, hsa-mir-193b, hsa-mir-367, hsa-mir-23a,
hsa-mir-141, hsa-mir-500a, hsa-mir-302e, hsa-mir-769, hsa-mir-154, hsa-mir-451a, hsa-let-7e, hsa-let-7g, hsa-mir-490, hsa-mir-1234, hsa-mir-21, hsa-mir-627, hsa-mir-637, hsa-mir-148b, hsa-mir-483, hsa-mir-125a, hsa-mir-192, hsa-mir-1258, hsa-mir-525, hsa-mir-374b, hsa-mir-16-1, hsa-mir-655, hsa-mir-20a, hsa-mir-152, hsa-mir-567,
hsa-mir-657, hsa-mir-548c, hsa-mir-671, hsa-mir-29a, hsa-mir-339, hsa-mir-450b, hsa-mir-331, hsa-mir-448, hsa-mir-30a, hsa-mir-1179, hsa-mir-378c, hsa-mir-624, hsa-mir-410, hsa-mir-34b, hsa-mir-517c, hsa-mir-431, hsa-mir-370, hsa-mir-520d, hsa-mir-605, hsa-mir-1297, hsa-mir-363, hsa-mir-602, hsa-mir-561, hsa-mir-93, hsa-mir-1827,
hsa-mir-1228, hsa-mir-552, hsa-mir-487a, hsa-mir-598, hsa-mir-1305, hsa-mir-675, hsa-mir-22, hsa-mir-608, hsa-mir-32, hsa-mir-944, hsa-mir-212, hsa-mir-95, hsa-mir-1245b, hsa-mir-449b, hsa-mir-564, hsa-mir-503, hsa-mir-933, hsa-mir-507, hsa-mir-378f, hsa-mir-421, hsa-mir-23b, hsa-mir-646, hsa-mir-449c, hsa-mir-29c, hsa-mir-216b,
hsa-mir-122, hsa-mir-519b, hsa-mir-151a, hsa-let-7i, hsa-mir-873, hsa-mir-345, hsa-mir-223, hsa-mir-222, hsa-mir-365a, hsa-mir-517a, hsa-mir-185, hsa-mir-601, hsa-mir-595, hsa-mir-640, hsa-mir-1303, hsa-mir-30b, hsa-mir-187, hsa-mir-149, hsa-mir-662, hsa-mir-338, hsa-mir-642a, hsa-mir-144, hsa-mir-4257, hsa-mir-151b, hsa-mir-641,
hsa-mir-186, hsa-mir-373, hsa-mir-150, hsa-mir-488, hsa-mir-518b, hsa-mir-1273c, hsa-mir-335, hsa-mir-130b, hsa-mir-433, hsa-mir-3148, hsa-mir-301a, hsa-mir-532, hsa-mir-217, hsa-mir-1299, hsa-mir-452
